# ZNF146 (zinc finger protein 146)

Organism: Homo sapiens
Source: ChEA3 tissue library, hematopoietic
Content: genes co-expressed with the factor in samples of this tissue

Co-expressed genes (300):
RP11-191A15.4, ZNF886P, SOX5P1, RPL37P25, KRTAP13-2, RP11-90E9.1, RP11-498D10.8, TMEM244, RP11-359B20.1, PDSS1P2, NUDT12, ZAR1L, LL22NC03-23C6.12, GALNT4, AMD1P2, RPS26P4, FKBP1AP3, CTB-161M19.1, CYP51A1, XRCC4, AC092835.2, RPL36P20, BCAS2P2, AC092646.1, UBQLN2,
RSL24D1P9, HMGB1P7, HMGB3, FSBP, SUMO2P20, CTD-2515H24.1, SEPTIN7P5, FAM90A12, ERCC5, AC016700.4, TM9SF2, MRM2, HTR3A, FZD7, RP11-82H13.2, RP11-66B24.3, BEX5, RMND5A, TAF4B, RP11-299L17.1, GLIPR1L1, ZFYVE9P1, RP11-115A14.1, FABP4, PSG7,
GSTM3P2, MIPEPP1, RPS10P28, ACKR5, CEP57L1P1, GPIHBP1, ITM2BP1, ZNF572, C3P1, CCL14, NDUFAF4, MUS81, RP11-534L6.3, TXNL4B, IL26, ACR, INSYN2B, EFNA1, CYTH2, ARL13A, RP11-778J16.2, BBIP1, UBP1, SPATS2L, COQ10BP2,
FZD1, NHS, MCCC1, MATCAP2, YIPF7, PALMD, PRR25, HECW2, PDE8A, KRT8P15, BTNL9, TRIML1, ANKRD37, RPA1, AC108925.1, ZZZ3, PSG1, NR2F2, GALNT1, HELZ, C12orf71, DNASE1L3, HEATR3, ZNF280B, WSCD2,
TNIK, DENND2D, CFAP20, CTD-2182N23.1, CCDC43, DNAI2, GABARAPL3, RP11-831H9.11, MADCAM1, TOMM20P1, CD300LG, LRRC19, CEP57L1, MAN1A2, LA16C-60G3.7, RP11-306I1.1, POU2F1, SUMO2P6, FBXO25, RP5-1121H13.1, ALG9, ACTN1, PARP16, NCAPGP1, CSRP1,
RP11-555H23.1, PROM1, ARHGAP26, CANT1, CDC5L, RP4-673D20.6, CYP51A1P2, ZNF217, PPP1R3D, GS1-388B5.3, CYP4Z2P, ATMIN, BORA, RP11-1081L13.3, ZFYVE9, SRPX2, RPSAP63, TUT1, PCDH9, CCDC152, FOXL2, LYRM2, KMT2E, RPS10P16, PPP1R8P1,
RP13-685P2.7, CKLF-CMTM1, TEFM, RP13-444K19.1, GREB1L, MAPK8IP1, EIF5, MTND2P4, YAF2, FAM90A11, FAM76B, CYB561D2, RP11-350E12.5, SHANK3, KLHL23, TTYH2, GLRXP3, EPGN, EGLN3, WDR3, RP11-72H11.1, C22orf42, RP11-466F5.3, FAM90A24, DUSP6,
RP4-738P11.4, SPIN4, BRSK1, RPL23AP38, MSRB1, TIE1, CFAP206, SETP7, CCDC91, ADGRG6, XAB2, DUSP8P5, AC013429.5, PRCP, RPSAP20, RP11-639F1.1, SWT1, NOTCH2P1, CA5BP1, RP11-290L7.3, FBXO11, TRIM24, LRRC37A15P, NOX1, RP11-414C16.1,
PANK4, LRIF1, CTTNBP2, TPT1P6, LARS1, MTND2P30, NLK, SBNO1, SHOC1, PLPP1, PHKA2, PROX2, NPAP1P6, IQSEC3, TEAD4, RPS23P2, AC110615.1, RPL21P66, RPL19P11, ZACN, CLIP4, RP11-639F1.2, BIN2P1, TCEAL1, TSPAN12,
CD69, HS3ST3B1, RP11-751K21.1, RP5-1087E8.2, KLHL17, XPO4, GTF2IP4, TRIM60P19, SCEL, NR2F1, RPL23AP69, MTCYBP3, ATP6V1G1P7, ZNF75A, AOC3, XXBAC-B33L19.15, RP11-326A13.3, RPL4P1, RBM12B, RHOT1, RAB2A, ERICH3, RP11-446E24.4, NDUFB11P1, PLPP3,
BUB3, NEIL2, RTTN, RP11-209A2.1, C7, FBL, SLC2A13, RP11-574F21.3, ARHGEF15, TEKT5, ATR, CLNS1A, PPP1R35, SVOPL, C2CD2, MCUR1, RHOT1P2, MCTS2, RPL21P136, DUXA, LATS1, RARRES2P11, MYC, XXBAC-B562F10.11, ARRDC4,
RP11-569G9.7, RPS26P11, CSTF3, HSP90AB1, RP11-563H6.1, RP11-57C13.5, NDUFA8, GAPDHP69, ZNF887P, EID2, ZFHX2, CNTLN, GS1-44D20.1, SLC35F5, ANKRD20A4P, RP11-402P6.12, CYP51A1P1, TAF9, AMD1, SERBP1, FOLH1B, IPO7, MDN1, RP1-303A1.1, MICAL2
